microRNA set: THAP7-AS1
Species: Homo sapiens
Database: miEAA, NPInter mature

microRNAs (1):
- hsa-miR-106a-3p
